# Olfactory receptor neuron, Embryo

Organism: Mus musculus
Source: CellMarker 2.0
Tissue: Embryo
Condition: normal

Marker genes (1):
- Omp (olfactory marker protein): experiment (PMID 32857879)

Papers: Insights into olfactory ensheathing cell development from a laser-microdissection and transcriptome-profiling approach. Glia 2020 (PMID 32857879)
